Organism: Mus musculus
Source: Alliance of Genome Resources disease annotations
Evidence codes: IEA electronic annotation

Associated genes (1):
- Cacna1c (calcium channel, voltage-dependent, L type, alpha 1C subunit): implicated via orthology, IEA based on CACNA1C (Hsa)

Disease: Brugada syndrome 3
A Brugada syndrome that has material basis in heterozygous mutation in the gene encoding the alpha-1C subunit of the L-type voltage-dependent calcium channel (CACNA1C) on chromosome 12p13.
Identifier: DOID:0110220
Synonyms: BRGDA3
Parent terms: is a Brugada syndrome
